progesterone metabolic process
Homo sapiens, Harmonizome dataset GO Biological Process Annotations 2015

The chemical reactions and pathways involving progesterone, a steroid hormone produced in the ovary which prepares and maintains the uterus for pregnancy. Also found in plants. (Gene Ontology, GO_0042448)

Link: http://amigo.geneontology.org/amigo/term/GO:0042448
Set type: biological process

Genes (13):
LHB AKR1C1 FSHB AFP CYP11A1 STARD3 AKR1C2 AKR1C3 DHRS9 ADM STAR CYP17A1 STAT5B
